Organism: Rattus norvegicus
Source: MSigDB C2, Enrichment Map gene sets
Note: members projected from human orthologs

Genes (40):
- Ap1b1 (adaptor related protein complex 1 subunit beta 1)
- Apob (apolipoprotein B)
- Ar (androgen receptor)
- Atp5pf (ATP synthase peripheral stalk subunit F6)
- Brca1 (BRCA1, DNA repair associated)
- C4bpb (complement component 4 binding protein, beta)
- Cdkn1b (cyclin-dependent kinase inhibitor 1B)
- Cebpb (CCAAT/enhancer binding protein beta)
- Col18a1 (collagen type XVIII alpha 1 chain)
- Crebbp (CREB binding lysine acetyltransferase)
- Dscam (DS cell adhesion molecule)
- Esr1 (estrogen receptor 1)
- Fos (Fos proto-oncogene, AP-1 transcription factor subunit)
- Foxa1 (forkhead box A1)
- Foxa2 (forkhead box A2)
- Foxa3 (forkhead box A3)
- Gcg (glucagon)
- Ins2 (insulin 2)
- Jun (Jun proto-oncogene, AP-1 transcription factor subunit)
- Ncoa3 (nuclear receptor coactivator 3)
- Ndufv3 (NADH:ubiquinone oxidoreductase subunit V3)
- Nfia (nuclear factor I/A)
- Nfib (nuclear factor I/B)
- Nfic (nuclear factor I/C)
- Nkx3-1 (NK3 homeobox 1)
- Nr2f2 (nuclear receptor subfamily 2, group F, member 2)
- Nrip1 (nuclear receptor interacting protein 1)
- Pisd (phosphatidylserine decarboxylase)
- Pou2f1 (POU class 2 homeobox 1)
- Prdm15 (PR/SET domain 15)
- Scgb1a1 (secretoglobin family 1A member 1)
- Serpina1 (serpin family A member 1)
- Sftpa1 (surfactant protein A1)
- Sftpd (surfactant protein D)
- Shh (sonic hedgehog signaling molecule)
- Sod1 (superoxide dismutase 1)
- Sp1 (Sp1 transcription factor)
- Tff1 (trefoil factor 1)
- Vtn (vitronectin)
- Xbp1 (X-box binding protein 1)

Pathway: PID_HNF3A_PATHWAY
